Organism: Mus musculus
Source: Alliance of Genome Resources disease annotations
Evidence codes: IEA electronic annotation

Associated genes (1):
- Tcf12 (transcription factor 12): implicated via orthology, IEA based on TCF12 (Hsa)

Disease: craniosynostosis 3
A craniosynostosis that has material basis in heterozygous mutation in the TCF12 gene on chromosome 15q21.
Identifier: DOID:0061011
Synonyms: coronal craniosynostosis; CRS3; TCF12-RELATED CRANIOSYNOSTOSIS
Parent terms: is a autosomal dominant disease; is a craniosynostosis
